RRAS (Homo sapiens): relations recorded in curated interaction databases

RRAS interacts with ACY3 (IntAct/BioGRID) [PMID 21988832]; AFDN (HPRD) [PMID 10224125]; ARAF (BioGRID/HPRD) [PMID 10848612, 12620389]; ATP6V1A (IntAct) [PMID 21674799]; ATP6V1B1 (BioGRID) [PMID 21674799]; BCL2 (BioGRID/HPRD) [PMID 8232588]; BZW2 (IntAct/BioGRID) [PMID 28514442]; CCNL2 (IntAct/BioGRID) [PMID 26186194, 28514442]; CDC34 (BioGRID) [PMID 29564676]; CFTR (IntAct) [PMID 36012204]; CRH (IntAct/BioGRID) [PMID 28514442]; CRK (IntAct) [PMID 17474147]; CTU2 (BioGRID) [PMID 33961781]; DUSP9 (BioGRID) [PMID 27432908]; E2F1 (BIND) [PMID 12808131]; EEF1A1 (IntAct/BioGRID) [PMID 18230642, 18624398]; EPHB2 (HPRD) [PMID 10570155]; ESR1 (IntAct/BioGRID) [PMID 31527615]; FHOD1 (BioGRID) [PMID 18786395]; FYN (IntAct) [PMID 17474147]; GRB2 (IntAct) [PMID 17474147]; HARS1 (BioGRID) [PMID 35831314]; HDAC6 (BioGRID) [PMID 35676659]; HEXIM1 (BioGRID) [PMID 29845934]; HMGXB4 (IntAct/BioGRID) [PMID 26496610].
RRAS interacts with HRAS (IntAct) [PMID 11857081]; IL36RN (IntAct/BioGRID) [PMID 28514442, 33961781]; ITLN1 (IntAct/BioGRID) [PMID 26186194, 28514442]; JSRP1 (IntAct/BioGRID) [PMID 26186194, 28514442]; KIF14 (BioGRID) [PMID 31586073]; KIN (BioGRID) [PMID 33961781]; LARP7 (BioGRID) [PMID 29845934]; LIMK1 (IntAct/BioGRID) [PMID 26496610]; MAX (BIND) [PMID 12808131]; MEPCE (BioGRID) [PMID 29845934]; METTL22 (BioGRID) [PMID 33961781]; MOSPD2 (BioGRID) [PMID 33961781]; MRPL36 (IntAct/BioGRID) [PMID 18230642, 18624398]; MYC (BIND) [PMID 12808131]; NAV2 (HPRD) [PMID 15031288]; NCK1 (IntAct/BioGRID/HPRD) [PMID 10671570, 17474147]; NCSTN (IntAct/BioGRID) [PMID 28514442]; NPC1 (BioGRID) [PMID 33144569]; PFKFB4 (BioGRID) [PMID 33961781]; PIK3R1 (IntAct) [PMID 17474147]; PLCG1 (IntAct) [PMID 17474147]; PPP2CA (HPRD) [PMID 17163575]; PRDM1 (IntAct/BioGRID) [PMID 28514442]; RAF1 (BioGRID) [PMID 8002932, 10848612, 19805522]; RALGDS (BioGRID/HPRD) [PMID 7809086].
RRAS interacts with RAP1GDS1 (IntAct/BioGRID) [PMID 32296183, 33961781]; RASIP1 (HPRD) [PMID 15031288]; RASSF5 (BioGRID/HPRD) [PMID 11857081]; RIN1 (IntAct/BioGRID) [PMID 28514442, 33961781]; RYBP (IntAct/BioGRID) [PMID 34316702]; SDC1 (IntAct/BioGRID) [PMID 28514442]; SEPTIN9 (BioGRID) [PMID 30975701]; SLC25A41 (IntAct/BioGRID) [PMID 26186194, 28514442]; SOS1 (HPRD) [PMID 11560935]; SRC (IntAct) [PMID 17474147]; SSC5D (IntAct/BioGRID) [PMID 28514442]; TBCEL (BioGRID) [PMID 33961781]; TMEM185A (IntAct/BioGRID) [PMID 26186194, 28514442]; TRIM55 (BioGRID) [PMID 31391242]; TRIM63 (BioGRID) [PMID 31391242]; TRIM67 (BioGRID) [PMID 36215168]; UNG (BioGRID) [PMID 35831314]; VIRMA (BioGRID) [PMID 29507755]; ZHX2 (BioGRID) [PMID 19805522].